Organism: Rattus norvegicus
Source: Gene Ontology annotations
Aspect: biological process
Evidence codes: ISO sequence orthology; ISS sequence or structural similarity

Genes annotated directly (1):
- Osr1 (odd-skipped related transcription factor 1): involved in, ISS; ISO

GO term: metanephric smooth muscle tissue development
The process whose specific outcome is the progression of smooth muscle in the metanephros over time, from its formation to the mature structure.
Identifier: GO:0072208
Parent terms: is a kidney smooth muscle tissue development; part of metanephros development
